Mnx1 (motor neuron and pancreas homeobox 1)
Mus musculus, RegNetwork

Targets (1):
- Pdx1 (pancreatic and duodenal homeobox 1)
